U7 snRNP (GO:0005683)
Mus musculus, miEAA, GO Annotations indirect mature

microRNAs (12):
mmu-miR-1198-3p mmu-miR-129-5p mmu-miR-1895 mmu-miR-1896 mmu-miR-3064-5p mmu-miR-3071-5p mmu-miR-3085-3p mmu-miR-3087-3p mmu-miR-3470a mmu-miR-505-5p mmu-miR-5125 mmu-miR-692
